nucleoside diphosphate phosphorylation
Homo sapiens, miEAA, miRPathDB GO Biological process mature

microRNAs (21):
- hsa-miR-34a-5p
- hsa-miR-125b-5p
- hsa-let-7b-5p
- hsa-miR-106b-3p
- hsa-miR-3177-3p
- hsa-miR-125a-5p
- hsa-miR-200a-3p
- hsa-miR-324-5p
- hsa-miR-615-3p
- hsa-miR-27a-3p
- hsa-miR-34a-3p
- hsa-miR-22-3p
- hsa-miR-199a-3p
- hsa-miR-93-5p
- hsa-miR-423-3p
- hsa-miR-5681b
- hsa-miR-518c-3p
- hsa-miR-1233-5p
- hsa-miR-96-5p
- hsa-miR-141-3p
- hsa-miR-18a-3p
